# ZNF771 (zinc finger protein 771)

Organism: Homo sapiens
Source: ChEA3 tissue library, heart
Content: genes co-expressed with the factor in samples of this tissue

Co-expressed genes (300):
JTB, TIMM29, METRN, TPGS1, TRAPPC5, EMC8, BLOC1S4, ROMO1, B3GALT6, RBX1, SAC3D1, TSEN34, MPV17L2, POLR3H, MRPL14, C8orf82, JAGN1, COMMD5, SS18L2, GPANK1, RNASEH2C, PSMA7, PSENEN, ANAPC11, SCAND1,
RPUSD2, PTPMT1, SDHAF1, YDJC, ZNF579, POLR2E, LCMT2, CDC42EP5, TMEM223, SELENOH, LRP3, POLE4, TIMM22, LENG9, ELOB, BBLN, ISY1, DNLZ, JMJD4, NXT1, YIPF2, CNP, TXNL4A, ALKBH4, SNX17,
SLC2A8, ABT1, RNF181, CSNK2B, TMEM134, TIMM13, MRPL57, SNRPG, OXLD1, VPS72, RP4-583P15.15, ABHD17A, PTRHD1, ANTKMT, CTU1, TRMT112, DPM3, RNF7, TIGD5, SEC61G, CTDP1, ZNHIT1, CAVIN3, SERP1, SLC35H1,
NDUFC2, TBCC, MEA1, DDX54, MIF4GD, LYRM4, ZNF428, AKR7A2, STK16, CCDC102A, TOMM22, PUSL1, AP4M1, APEX2, TMEM179B, NPRL2, RPS26, C1orf35, IFT57, TMEM11, CCR10, ARPC4, UBA52, LAGE3, LSM4,
ALG12, FDX2, IER5L, POLR2F, MRPL52, CCDC85B, MAGEH1, APC2, MIER2, TYSND1, PAQR4, POLR2L, RPS29, ZNF503, NR2C2AP, EVA1B, GADD45GIP1, TXNDC17, TMEM160, TBC1D22A, ARL3, DIABLO, ORMDL2, TUSC1, MVK,
SNU13, MCAT, LAMTOR4, DNPH1, CHCHD1, MBD3, BID, CXXC5, NAA38, NSUN5, DHRSX, MRPL11, COMMD9, SDF2, ZNF830, DDA1, RPL36, ISCA2, RPS20, UFSP1, SNX21, POMP, MIEN1, SRP14, TMEM187,
COMMD6, APRT, MRPS21, NOSIP, RMND5B, RPA3, FBXL15, YIF1A, FLYWCH2, NFKBIE, NUDT16L1, METTL26, CXCR5, NAGA, TAF12, NPC2, DUSP23, COPS8, FUZ, RBIS, ALG2, TBL2, ETHE1, TMEM79, TOMM7,
ENY2, DALRD3, POP4, SAYSD1, RNF113A, TMEM229A, ALG1, TOLLIP, ALG5, ATG4B, GMPPB, CD63, RPL10, OSBPL5, NDUFAF3, H2AJ, TAF6L, RER1, RABAC1, LRRC24, TUBGCP2, CHMP5, THAP11, C14orf119, HSD17B1,
MRPL17, ZNF668, MPG, NELFE, MRPS12, MVB12A, PPP1R37, RPL34, BOLA2, RTRAF, RBM15B, RCCD1, RAB24, KLHL26, GID8, HPS6, CHLSN, UQCC6, LRRC14, BRK1, OAZ1, MRPS14, ECE2, LMAN2, CNIH4,
HTRA2, SUMO2, EID2, RPL36AL, DDX49, TPRN, NOL7, EME2, ST6GALNAC4, SPATA2L, RPL22L1, LRRC47, RPL35A, OSER1, FUOM, IGFLR1, OGFOD3, SLC39A3, YARS2, FRMD8, ELL, CBX8, EEF1AKMT1, CFL1, EAPP,
NDUFA2, HINT1, TP53RK, CETN2, APTX, REXO4, GPR62, LSM8, C19orf53, RETREG2, GALK1, MRPS34, METTL23, RBM42, TBL3, C1orf52, PDGFA, SOX17, PIGX, RPUSD1, PET100, SNAI2, EHD1, FRAT1, SAMD1,
SVBP, SNAPC2, C1orf56, GCC1, CETN3, BEX5, RPS14, B3GNT9, PFDN4, ARL4D, RAB8A, SFT2D1, SLC25A48, ATG13, PHLDB3, SPCS2, COA3, COX7A2L, RAE1, TBCB, SMUG1, NR2F6, RAD9A, TMEM161A, FAM89B
